Gene list: AU565
Species: Homo sapiens
Database: Enrichr library DepMap CRISPR GeneDependency CellLines 2023
Set type: genes whose CRISPR knockout reduces the fitness of a cancer cell line
Resource: https://depmap.org/

Genes (453):
RPL21, NOS1AP, ADNP, LTN1, THRA, MRPL14, GPI, SNTB1, INTS14, LGALS3BP, SNRNP48, BRD2, MRPL58, MZT2A, MTERF3, DYRK1A, C1QBP, TAFAZZIN, CIRSR, MRPL11, CSH2, GFM1, UGT2B11, HSF1, ZNF143,
NEUROD2, CSF3, NSMCE2, DNLZ, ABHD11, INTS4, XRCC2, TBL1XR1, TRIR, SEC62, YWHAZ, SLC20A1, ABHD15, TP53I13, MRPS7, COX5B, MRPS2, SACK1D, PTGES3, KXD1, EARS2, MFN1, ATP5PO, MT2A, HECTD1,
CCDC87, ZFX, DUXA, SETDB1, TSC2, TSEN34, LCMT1, IMMT, H2AC8, HNRNPUL2, TAF5L, METTL17, MRPL47, KATNB1, CNOT4, FPGS, FUBP1, REV3L, CRTC2, RPSA, ATP5ME, PHC1, FBXW7, RNF212B, ITGAV,
NSUN4, UQCC2, ASB3, SDHB, CHST8, CCNF, SLC25A10, TFPT, FOXJ1, MYL2, DSTN, TEFM, WDR70, CLPB, EPC2, SMIM3, SMG1, MAPKAP1, RAC3, NUP58, DNAJC7, NASP, KIFBP, SUZ12, MRPL2,
KIF22, MAEA, RPL6, TNPO1, PI4KB, LCE1F, RAB5C, SMARCA4, WAPL, TEAD4, GET1, ASH2L, CEP85, MARCHF6, SOCS3, MRPS6, MRPS31, WIPF2, ZNF217, BAG6, GSDMB, ISCA1, BAP1, COQ10B, CRAMP1,
CYB5R4, NARS2, TLE3, DDI2, NMNAT1, C17orf58, EIF4E2, EP300, ITM2B, RGPD4, KPNA2, MMGT1, IDH3A, LEMD2, CSNK2A3, VPS52, PRORP, YAP1, GART, MRPL13, TCF25, JAGN1, OR5L2, DHX35, ELOF1,
CTDNEP1, WDR36, SLF1, WDR73, TMSB10, ANXA13, TLN1, MRPS15, POLR2M, SRRD, PDCL, PGP, RAB11A, MRPL18, MNT, AMY2A, TADA3, VDAC2, TWNK, BSG, MIPEP, ITGB5, EXOC8, KCNC4, RPL23A,
TKT, POTEH, ANKRD49, RPS2, COASY, ZNF687, GET4, SRRM2, VPS16, TADA2B, RPIA, CARS2, RPL7L1, RICTOR, GZMH, ATMIN, ENO1, PARS2, FCGR1A, ENSA, SOWAHC, TAS2R46, SRM, INTS13, COL14A1,
LGALS9B, SLC4A7, STAMBP, KRT31, BAZ1B, MRPL46, AP1B1, PLEKHM1, CFDP1, CSDE1, C9orf78, LARS2, NSMCE4A, SLC16A3, INTS15, KCTD10, RPL13A, BIRC6, RPS10, MRPS27, SUMO2, VMA21, RABIF, TFAP2C, WDR26,
STXBP3, RAB10, RBM5, LRRC37A3, PRPS1, CLCC1, DCAF15, RNF168, NGLY1, PHF12, PAGR1, IREB2, MARCHF5, CEBPB, NME5, BTBD17, CCDC51, DERL2, PPP1R1B, SPAG5, MRPL12, TGIF1, LIMD2, ATXN10, CSTF2,
ALG10B, PTTG1, MRPL19, HELZ, NFE2L3, NFRKB, PFAS, FNDC3A, COPS7A, EMC4, DEFB129, FCHO2, ERBB3, STK11, EEF1A1, PAXIP1, HNRNPA1, MBTD1, SAP130, ANKHD1, CAD, ARL5C, FERMT2, NUP35, UQCR11,
KMT2B, KNTC1, GSDMA, TROAP, SLC38A2, TFAP4, CSMD3, VPS29, UBE3D, CIT, NDUFB1, VTI1B, MTSS1, TMEM41B, SMCHD1, NSMCE1, DHX30, PPME1, ADORA2A, MXRA7, H2AC7, ADSS2, ABRAXAS1, EMC1, RPUSD4,
LMTK1, MRPL23, SNRPD3, PITRM1, BRAT1, ZNF689, NOA1, NFATC2IP, GOLGA8R, PSMG1, COX10, TUFM, TPSAB1, GATAD2B, VCPIP1, DNAJB6, NFXL1, YME1L1, MGA, MTRF1L, HK2, RER1, CNEP1R1, KDM5C, MRPL15,
SPRR1B, MRPL24, KMT5B, SPTLC2, RRN3, TMEM208, TMEM97, VPS26A, KRTAP4-3, APC, LRRC3C, CAMLG, OR6F1, AARS2, CHCHD3, MYO15A, HSD17B12, B3GNT2, CXXC1, MRPL17, KDM1A, STX4, UBA6, KMT2D, SPDEF,
ERBB2, DHODH, TAF6L, NUTM2A, ATIC, RPL35A, RARS2, SLC39A10, ARID4B, LTB4R, RPL36A, FBXO11, H3-3B, RILP, KRTAP21-1, NTAN1, LCE2C, NAMPT, DENND4C, GLRX5, TAF3, MCRIP1, RRAGA, USP34, KRTAP9-9,
H2BC26, RPRD1B, QRSL1, RPL15, MRPS28, CYP4F2, SFTA2, PARL, ARHGAP11A, MIEN1, PIK3CA, ARF1, JMJD6, ALDH18A1, UBC, TMEM242, COA5, KCNJ9, PNISR, APH1A, ALDOC, LGALS9, TIPRL, MRPL54, FOXA1,
EED, MYBL2, DCAF4L2, MAFG, WAC, GOLGA8N, KRABD5, ASCC3, DHX29, UMPS, STAG2, KRTAP29-1, NFE2L2, UXS1, BLTP2, AVPR1A, IDH2, DDX28, SCG5, TBC1D22B, CACNB1, FOXK1, PGAP3, USE1, EHMT2,
GNG5, CS, ARMC5, CSNK2A1, RNASEK, DIDO1, TACC3, DPY30, AMBRA1, PPCDC, CASZ1, MICOS10, NR2C2AP, H3-4, AHCYL1, FAM222B, NAA35, KRT8, TRMT10C, ASF1A, GLS, LSM12, UBA5, CDCA3, INHBE,
KATNA1, GPATCH1, DDX19A
